PA-TU-8988S
Homo sapiens, Enrichr library DepMap CRISPR GeneDependency CellLines 2023

Set type: genes whose CRISPR knockout reduces the fitness of a cancer cell line
Resource: https://depmap.org/

Genes (330):
MEAF6, KCTD10, SLC25A5, EIF5B, SUZ12, CASC3, YEATS2, BHLHE22, TBC1D28, UTP14A, NAA35, MRPL17, RARS2, MRPS2, NPEPPS, WDR48, KSR1, PRCC, TIPRL, HNRNPA1L2, NCKAP1, MRPS25, FOXN1, MRPL40, MICOS10,
MRPS9, SAMD4B, CSDE1, POLR1G, HNRNPA1, TRIP13, C18ORF21, HSP90AA1, KIFBP, KIF14, MAP2K1, HUS1, TCF7L2, HSD17B10, SNRNP48, OST4, TRAF2, WARS2, KBTBD2, MRPS6, USP17L13, TEN1, IQGAP3, DNAJB12, SLC13A2,
EIF5AL1, ZC3H13, KIF2C, OR4C46, NFKBIE, PPME1, PARS2, FARS2, CNIH4, GADD45GIP1, GPATCH1, MYO15A, ASPM, PPP6C, SSX5, OR4K1, NXT1, ISYNA1, MRPL54, COG4, GON4L, GOLGA6D, YAP1, DPM3, TMEM167A,
LGALS7B, PDZD4, FLCN, ACACA, ASNS, HMGN1, KIF18B, MYO9B, MRPS18B, UBB, CDRT15, MYBL2, BCS1L, RBBP7, MTIF2, MTRF1L, NDE1, ID2, CEP97, TRMT6, VPS4B, BAP1, PPIAL4G, QRSL1, CBX1,
PI4KB, MYO18A, KRTAP5-3, NSMCE1, IGLON5, PSMG1, TADA1, ZNF730, MRPL47, CTC1, MRPL48, FZD5, LENG8, DNLZ, POLG, PLEKHM1, MED19, MBTPS2, HOXB3, MRPL24, TUFM, RAB10, LGALS9C, MED10, CYB5R4,
SLC25A28, TPRKB, RABIF, C1QBP, ZFC3H1, CTAGE9, MRPL28, GET4, IDH3A, STT3A, GATA6, UFC1, SEBOX, FAM50A, IGF1R, GFM1, GTF3C6, CNN2, C9orf78, LPCAT3, MRPL18, ITGB5, ARPP19, MRPS28, LYRM9,
HARS2, ANKRD49, CWC25, FASN, AQP12B, UBE2Z, PNKP, NIPBL, TXNRD1, MT2A, PORCN, TLE3, TEFM, FUBP1, ATP5MG, AIFM1, PDK2, ZNF417, CTNNB1, SSBP3, ATXN10, MRPL14, APH1A, MRPS27, DDX28,
RPUSD4, IRS2, SLC6A8, MRPL12, PIK3CA, LRRC37B, MRPL50, NASP, STXBP3, WDR73, RBM15, SHOC2, ERCC6L, WDR62, MSL1, MRE11, MRPL51, FAM25A, TACC3, TWNK, CPD, TAFAZZIN, CENPP, DNAJB11, AASDHPPT,
MPRIP, PARL, FBXW7, KRABD5, MCMBP, CAD, USP17L10, ERAL1, OR10A4, NKAPD1, ICE2, MRPL23, RAF1, HSD17B12, ZNF91, CDK6, PSMD9, YME1L1, LAGE3, UBA6, KRAS, MRPL11, OR6C6, UBE2S, DHX30,
CKS2, MRPS7, TBX21, ARHGEF7, UBE2V1, ATP5ME, TAF1D, RPL41, COX5B, TTC19, MRPL58, ANAPC13, SCRN2, AURKAIP1, SQLE, USE1, LGALS9B, COX10, MRPL9, LSM14A, PRKRIP1, LGALS9, PAXIP1, SIGLEC11, EVPLL,
TIMM17A, TUBB4B, FAF2, HEXIM1, SP2, TAF5L, SPNS1, RICTOR, MRPL13, MRPS17, SRSF9, UCHL5, LARS2, MESD, MRPL1, PPP6R3, TRPV2, ATP6V0E2, FLII, MRPL20, PPA2, TSEN34, ADAT3, MRPL16, ATP5PF,
KIF22, SMARCA4, GATB, NISCH, ATP5PO, WAPL, PTBP1, MRPS15, FDFT1, ATP23, KATNB1, KLF5, GPAT2, EAF1, GRK2, WRN, EIF3K, VDAC2, TFAP4, SPAG5, ORC3, TBKBP1, USP27X, NSUN4, FAM168A,
MRPL2, GOLGA6B, RAB6A, COX6B1, CLPX, DPH1, CEP85, NR2C2AP, CA5A, WLS, GOLGA8R, RNF41, ZBTB7A, PREPL, BIRC6, ALDOC, HEATR3, ZNRF3, PC, NFE2L3, EFR3A, TTC7A, ZNF143, LENG1, AARS2,
TIMM8A, LST1, GET1, STX4, MRPS35
